AREL1 (Homo sapiens): relations recorded in MSigDB transcription factor motif sets

AREL1 has its expression controlled by CREB1; E2F1; ELK1; LEF1.